Disease: congenital diarrhea 5 with tufting enteropathy
Species: Homo sapiens
Database: GenCC gene-disease validity submissions
Identifier: MONDO:0013184

Genes (1):
- EPCAM (epithelial cell adhesion molecule): definitive (autosomal recessive, Ambry Genetics); strong (autosomal recessive, Labcorp Genetics (formerly Invitae)) PMID:18572020 PMID:20034091; supportive (autosomal recessive, Orphanet) PMID:18572020; definitive (autosomal recessive, G2P) PMID:18572020 PMID:19820410; 1 more
